# nucleosome disassembly

Organism: Aspergillus nidulans FGSC A4
Source: Gene Ontology annotations
Aspect: biological process
Evidence codes: IBA biological aspect of ancestor; IEA electronic annotation

The controlled breakdown of nucleosomes, the beadlike structural units of eukaryotic chromatin composed of histones and DNA.

Genes annotated directly (3):
- ANIA_10191 (chromatin segregase YTA7): involved in, IBA
- asf1 (protein asf1): involved in, IEA
- nap1 (histone chaperone NAP1): involved in, IEA

Identifier: GO:0006337
Parent terms: is a protein-DNA complex disassembly; is a nucleosome organization
